ATF3 (activating transcription factor 3)
Homo sapiens, ChEA3 tissue library, breast

Content: genes co-expressed with the factor in samples of this tissue

Co-expressed genes (300):
JUN, ZFP36, TRIB1, GEM, KLF6, FOS, NR4A1, EGR1, CXCL2, GADD45B, EGR2, SELE, PPP1R15A, WEE1, FOSB, KLF2, PELI1, ZFP36L1, BTG2, SPRY1, DUSP1, SOCS3, EGR3, UBC, NFKBIZ,
RHOJ, C11orf96, MAP3K8, KDM6B, MAFF, IL6, EDNRB, KLF4, KLF9, CD93, CHD2, ANGPT2, PER2, VAMP2, CCL2, TCF7L2, ADGRL4, CCL14, AKAP12, EMP1, BMX, DUSP8, RGS16, RP11-631M6.2, FILIP1L,
SPARCL1, CSRNP1, PNRC1, RASD1, TCIM, RGCC, CEBPD, BHLHE40, HMGB1P21, ARID5B, CLK1, ELF3, JUNB, GBP2, ETS2, FLT1, SLC25A25, RP11-290O12.1, ZEB1, SAT1, CX3CL1, MMP19, PDLIM3, MT1A, ZNF502,
BIRC3, SAV1, ADAMTS4, CIRSR, SSPN, ICAM1, LMOD1, GABARAPL1, RND1, SERPING1, MCL1, EVA1C, PODN, CTC-554D6.1, CNN1, SIK1, ANKRD20A1, NR4A2, CREB5, APOLD1, MT-ND1, SUSD6, MFAP4, RPGR, FAM133DP,
ZFP36L2, GARRE1, RBPMS, HMGN1P3, ADAMTS9, NOSTRIN, SLC2A3, SGK1, NXF1, NFIL3, CMTM3, KMT2E, DENND5A, ANKRD20A4P, BCL6, NCALD, GOLGA6L10, NEDD9, MT-ATP6, CWF19L2, ADAM33, USP53, JMJD1C, ECSCR, PRDM1,
NR4A3, HIC1, MYADM, NDRG2, COL14A1, CD34, LRRC69, CCL8, RAPGEF4, CCN1, ITPRIP, RALGDS, ARRDC3, MMP23B, PHF1, TCEAL5, SRF, SERPINF1, DCN, SOD1P1, PDE4B, C2CD4B, RGL1, CNNM2, LDB2,
TRIOBP, RP11-134F2.8, HIVEP2, VEGFD, TGFBR3, CTC-563A5.4, MEF2D, DUSP5, PER1, SYF2, KIAA1217, PECAM1, MXI1, NCOA7, GADD45A, PLPP3, NABP1, SOD2, BTN3A2, ACTA2, WTAP, SOX7, MAGI1, RAI2, RHOB,
RBM6, DYNC2I1, HSPA6, LENG9, PTPRB, RP11-484L7.1, KCTD12, RP11-216L13.16, RBM25, TCF4, WSB1, CWC25, ARID5A, APOL3, RP11-354K4.1, AFDN, ZSCAN18, TAMALIN, GALNT16, S1PR1, KDR, AC133965.1, EMCN, FMO2, IER2,
PLVAP, CEP164, ZFAND5, HSPA7, IL3RA, JAM2, GGNBP2, FOSL2, AKAP17A, CYYR1, ITPKC, PDZRN3, RNF183, LPAR6, ARHGEF40, RP11-462B18.1, ISM1, PARP3, SRSF11, DNAJB1, POLR3GL, DENND2B, FLOT1, ARHGEF25, RP3-511B24.5,
ZC3H12A, MC5R, TTLL3, SNRK, PLEKHA3, CWC15, EZH1, PIWIL4, PPP1R12B, ANK2, BDH2, ENTREP1, RNF122, GFOD3P, STAT5A, TNN, DNAAF9, GIMAP6, PDK4, EBF2, CXCL3, THBD, TEK, ME3, PXDC1,
COL6A6, C1R, RPL37A, LMCD1, ECM2, ADAMTS5, ISLR, LHFPL6, RP11-949J7.8, RP1-272E8.1, EBF1, LDHC, ADCY4, SNX21, ATF4, SPSB1, ITGA1, HMGB1P3, PDGFD, ANGPTL2, HSPA1B, PLEKHG1, MT-ND3, IGSF10, NFKBIA,
AQP1, PHACTR1, TBX15, RBMS3, ZSWIM4, GIMAP8, TNFAIP3, FXYD1, ABCA10, BHLHE41, RASL11A, MPHOSPH8, STX12, OAF, SWAP70, RPS6KA6, CDH5, OGN, NEUROD1, PIN4, HERPUD1, SSC5D, TBX3, SASH1, UPF3A
